Organism: Homo sapiens
Source: Harmonizome dataset GO Biological Process Annotations 2023
Set type: biological process
Association: gene-biological process associations from curated gene annotations
Measurement: association by literature curation

Genes (29):
- ABHD12 (abhydrolase domain containing 12, lysophospholipase)
- ANGPTL3 (angiopoietin like 3)
- APOA2 (apolipoprotein A2)
- ENPP2 (ectonucleotide pyrophosphatase/phosphodiesterase 2)
- ENPP6 (ectonucleotide pyrophosphatase/phosphodiesterase 6)
- GDE1 (glycerophosphodiester phosphodiesterase 1)
- GDPD1 (glycerophosphodiester phosphodiesterase domain containing 1)
- GDPD3 (glycerophosphodiester phosphodiesterase domain containing 3)
- GPCPD1 (glycerophosphocholine phosphodiesterase 1)
- LIPG (lipase G, endothelial type)
- PLA2G4A (phospholipase A2 group IVA)
- PLA2G4B (phospholipase A2 group IVB)
- PLA2G4C (phospholipase A2 group IVC)
- PLA2G4D (phospholipase A2 group IVD)
- PLA2G4E (phospholipase A2 group IVE)
- PLA2G4F (phospholipase A2 group IVF)
- PLBD1 (phospholipase B domain containing 1)
- PLBD2 (phospholipase B domain containing 2)
- PLD1 (phospholipase D1)
- PLD2 (phospholipase D2)
- PLPP6 (phospholipid phosphatase 6)
- PNLIPRP2 (pancreatic lipase related protein 2 (gene/pseudogene))
- PNPLA6 (patatin like domain 6, lysophospholipase)
- PRDX6 (peroxiredoxin 6)
- SMPD1 (sphingomyelin phosphodiesterase 1)
- SMPD2 (sphingomyelin phosphodiesterase 2)
- SMPD3 (sphingomyelin phosphodiesterase 3)
- SMPD4 (sphingomyelin phosphodiesterase 4)
- SMPDL3A (sphingomyelin phosphodiesterase acid like 3A)

Gene set: phospholipid catabolic process
The chemical reactions and pathways resulting in the breakdown of phospholipids, any lipid containing phosphoric acid as a mono- or diester. (Gene Ontology, GO_0009395)
Link: http://amigo.geneontology.org/amigo/term/GO_0009395
